Kinome_493
Homo sapiens, DSigDB

Evidence: kinase inhibitor profiling, Roche panel

Targets (3):
- FLT1 (fms related receptor tyrosine kinase 1): Ki 3.98107 nM
- AXL (AXL receptor tyrosine kinase): Ki 3.98107 nM
- AURKB (aurora kinase B): Ki 10.0 nM
